K63-linked polyubiquitin modification-dependent protein binding
Macaca mulatta, Gene Ontology annotations

Binding to a protein upon poly-ubiquitination formed by linkages between lysine residues at position 63 in the target protein.

Identifier: GO:0070530
Parent terms: is a polyubiquitin modification-dependent protein binding
Aspect: molecular function
Evidence codes: IBA biological aspect of ancestor; IEA electronic annotation

Genes annotated directly (4):
- RNF31 (ring finger protein 31): enables, IBA
- IKBKG (inhibitor of nuclear factor kappa B kinase regulatory subunit gamma): enables, IEA; IBA
- FAAP20 (FA core complex associated protein 20): enables, IBA
- OPTN (optineurin): enables, IEA; IBA

Genes annotated directly: enables, IEA (13):
SPRTN, ZBTB1, TAB3, WDR81, ATRIP, RNF169, ASCC2, TNIP2, UIMC1, MINDY2, RNF168, PRPF8, ZRANB3

Genes annotated directly: enables, IBA; IEA (4):
- OTUD7B (OTU deubiquitinase 7B)
- SQSTM1 (sequestosome 1)
- TAB2 (TGF-beta activated kinase 1 (MAP3K7) binding protein 2)
- ZRANB1 (zinc finger RANBP2-type containing 1)
